Organism: Homo sapiens
Source: TFLink, small- and large-scale evidence

Targets (2165):
DNAJC5, ULK4, LTN1, CIB1, NELFA, ASCC1, DELE1, RTN4IP1, PRPF40A, MSH3, MGAT3, ZNF391, LTBR, THOC1, HSD17B2, MYO15B, ZMPSTE24, FOXJ3, CRB3, RRP15, NAALADL2, ATF6, AGBL5, MANF, PSMB10,
STAM2, SLC4A1AP, POLG, AK3, DSN1, ZFYVE26, RPL7A, BCS1L, CCT6A, BRK1, MTHFD2, SDC4, NDUFB2, AZI2, TMEM208, NPM1, SACM1L, POP5, MRPS11, HYCC2, RNH1, XRCC4, SAMD12, CCNC, SPATS2L,
ZNF813, AP1AR, ST3GAL4, ZSCAN2, POLR1G, PLA2G6, RPS6KA5, TTC33, PUS10, THUMPD3, YTHDF3, RSU1, DPH5, GTF3C6, ELP6, CCDC30, ATP10B, DAGLB, ABCF2, RPS27A, H2BC4, FXYD5, SYMPK, PPIG, NRL,
POP4, TASOR2, ZBTB26, DPP9, PEX13, PABPN1, ITSN1, ZNF217, ACCS, HDGFL2, NDUFA3, GLIPR1L2, REPIN1, MRPL24, EXOC7, ZCWPW1, POP7, ISL2, HAUS2, PSMD5, MEIS1, CCNT1, BIRC2, SRCAP, LBHD1,
TPBG, SCN1B, LRRC40, NFS1, LGALS8, THAP8, CCDC86, TBL2, SMAD1, PIGK, ATP8B3, ZNF627, GSDMD, TDP2, CA13, TMED5, ZNF250, NEO1, FANCL, CAB39L, SETDB2, CHURC1-FNTB, TYW3, ROMO1, RFX5,
NEK9, CNOT4, RBM19, DDX39A, SLC60A1, LRRC57, EXD2, POLR3B, SLFN5, ODAD3, GARNL3, VPS45, DOCK6, ZNF562, ZFYVE16, SETDB1, PELP1, PIGT, PROCR, KAT5, BICRAL, TOMM22, TMEM150B, RAB35, PEX1,
STX6, EXOSC5, EMC4, GART, COPS4, TBK1, PEX11B, FUZ, GTF2H3, GTPBP3, SLC38A2, TFPT, HNRNPH3, SLC39A10, HOXA5, SPICE1, PHLDA1, DUSP11, FNIP1, SUPT3H, WASF2, NIPSNAP2, SH2B3, CCDC107, MRTFA,
LFNG, RNF187, PGBD4, DCLRE1B, MTO1, RAD51C, MARCHF6, NFIA, TMEM33, RIN2, NAPSA, WDR83OS, BAG3, NAXE, STN1, CNGB1, FAM156A, COG7, PPP4R3A, SERF2, AP4B1, NAB2, SELENOP, MRPS15, MTLN,
NLGN1, SUPV3L1, MYC, MLKL, SAMTOR, COIL, SGO2, PRMT7, PTPDC1, ZNF765, RPA2, POLK, COG4, PTCD1, B3GNT3, GATC, CARF, RNASEK, CD22, MRPL30, ZC3H12D, SCRN2, IDH1, PCBP2, PLS1,
LRR1, UQCC3, AREL1, TM2D1, ZNF514, MPHOSPH10, HRH1, PPP1R15A, FAM216A, MRPL16, CD160, HNRNPK, RAD52, BTBD19, FADS2, GPHN, TAF10, CDC123, DGLUCY, METTL8, POC1B-GALNT4, AKAP1, TMEM248, UBE3D, PSMB7,
MYBPC1, PIGB, SFI1, NMRK1, EIF3D, CERT1, SLC25A53, FRK, RIOK1, TZMP1, TOMM20, TAS2R14, HERC1, SMARCC2, CCDC88A, SENP1, POLE3, POLR1F, FAR1, ZDHHC6, PSMA3, DGKD, EHBP1, NME1, NSMCE2,
PIH1D1, SNRPE, TOMM6, INTS4, ZNF18, PRR3, RNF220, RPL41, GALNTL5, ENTPD7, FIG4, MB, ADGRF3, LRRC8B, FBXO24, INTS13, MED11, PEX3, PDAP1, ARHGAP32, DBF4, PTK2B, ALKBH3, THAP2, BZW2,
SZRD1, TRIM15, ZNF706, AKR1C3, KLHL20, RHEB, ATG13, HADHB, SHISA5, TBCC, GMPPA, TIAL1, GUCD1, SLC61A1, ELP3, ARID4A, TRNAU1AP, ID3, ESYT1, RAET1L, NXN, ZSCAN29, MFSD8, PPM1H, FRMD7,
CHAC1, TIMM8B, CHMP7, FOXP2, POLR2I, SEC22B, CDKN1B, FAM53C, ZNF629, FUT8, CLNS1A, COX6C, CUTA, VIM, TMEM18, RACGAP1, MRPS33, SCRN3, COQ6, POLD2, UGT1A6, ELOF1, CCT6B, UBE2M, NUP62,
SF3B3, GOSR1, CFAP52, FMC1, SZT2, EXOSC3, LIMA1, PIGP, PRR4, MRPL2, RPL15, ZNF846, MCOLN1, PLA2G15, SUV39H2, TNFRSF12A, PCNP, CCDC63, MRPL21, IL4I1, TUBA4B, DDX41, HEXIM1, PIK3CD, POLR1H,
HNRNPLL, CTU1, FGFR1OP2, GPATCH4, SHROOM3, XRRA1, KDM4B, TSKU, GGA3, INTS12, HAPLN2, ATP7A, ATF7, LAMTOR5, NARS1, TMEM62, DNAI4, BLOC1S2, SEC23IP, ELL3, RSL24D1, MVB12A, THADA, MBD1, DGKA,
MRS2, SUCO, PTPRS, COG8, DYNC2I1, NFE2L2, CCT7, PSMD4, CFAP298-TCP10L, OGA, NCSTN, WHAMM, ERCC6L2, SLC38A1, CHCT1, RND1, CTDNEP1, NIP7, SMIM30, TXNL1, SNRNP200, USP2, RRM2B, DRAM2, CHURC1,
MRPS28, NOSIP, RNF181, MRPL34, ZSCAN30, TTC16, EVI5, ALDH3A2, HECTD1, ARHGEF1, CCT2, SRGAP3, NEMP1, RALBP1, OGFOD2, KAT8, PXMP2, CLSTN1, UBAP2L, ADPRHL1, NUDT2, RPAP1, ARL6IP6, ATAD2B, GGCX,
MDGA1, TMEM123, XTBD1, ORC3, PBX1, TP53I3, TFAP2A, CYB561A3, AMOT, SRSF3, ZNF749, BCKDHB, PTBP1, ARHGAP11A, ZBTB5, ERCC5, UTP11, DCAF8, VEGFA, THAP11, HNF1A, POLR3A, SNW1, RNF138, PFKM,
NPM3, KIF20A, EHHADH, TYW1B, NECAP2, CNNM2, LRP6, CHD2, NFATC4, BICDL1, TBCK, C8orf44, SLC16A13, SLX4IP, BUB1B, PPP1CB, GET3, VDR, MGME1, TTC1, NGLY1, INTS9, HADHA, NUTM1, MCMBP,
KBTBD6, GBA1, MKLN1, SLC30A9, EFHC1, ZBTB4, CUEDC2, RRP8, TICAM2, ZBTB7C, CCAR1, FEN1, MGST3, RPL36, ARID3B, SLC25A26, PRADC1, C6orf141, PMS2, RCCD1, CDS2, ALKBH1, GPR21, TADA1, IGBP1,
HAGH, IRF7, GNB1L, PARP2, TBCB, MCCC2, ERBB2, ING1, KCNV1, SIL1, AP1M2, RPTOR, ILK, DCP1B, NUP37, MRPS23, ACP2, TRMO, DHX34, DDIT4, RPAP2, USP54, ARMC8, PSMD14, CUL9,
ACAA2, SNRPB, PTMA, MRPS27, ALDH18A1, ARFIP1, PWWP3A, VAMP8, MORN4, MRFAP1L1, LGR5, VPS39, HNRNPA2B1, SREK1, ORC2, ZNF254, TBC1D17, RAB11A, DLG4, PTPA, PIWIL2, HAX1, CEP95, POC1B, AAMDC,
SPRED2, ACBD6, HOXA3, PIP4P1, RBM12B, IGF2BP3, MAP3K8, CCT3, LYPD5, SRSF10, CALM2, DCP1A, SMARCC1, PRMT5, ATP6V1H, DDX43, XPO1, YOD1, EHD1, ASNSD1, ALG10, NIPAL1, MITD1, SLC25A45, TEP1,
APOLD1, PSMA5, S100A2, ROCK2, H2BC21, ERAP1, RAB7A, SLC7A6OS, TSFM, CCDC91, ZWILCH, SH3RF2, NR1H3, DDX54, HEXA, RAB18, FAM76B, CHM, RIPK4, PTCD2, IBTK, TTBK2, FCF1, RHOA, CCND2,
USP40, AK2, ZSCAN21, ZBED5, RBCK1, DDX50, ZFYVE27, NUBP2, HMOX1, AURKB, BMS1, GRHL2, AOC1, ADGRE5, DEPDC4, POP1, TANK, UQCC1, TJP3, KPNA4, RPL27A, SLC33A1, RPL9, PTP4A1, TSACC,
COX7A2L, MAP1S, ST20, PWP1, CEP76, MRPS7, EIF5B, CDCA2, COA6, PRKAB1, COX18, SEPTIN7, ITGB3BP, NDUFAF5, RPS16, PPP3R1, HYPK, ITGB5, ATF4, PEX11A, C4orf33, RALGPS1, PPP4R3B, ZFAND5, ANKRD49,
ACACB, DDX49, TRMT13, CDH11, MRPS22, WDCP, NEK2, PRKDC, LEKR1, RSL1D1, ATP5MG, EIF4E2, HSH2D, ATP5F1A, SPSB3, RPL35, BMP4, COQ5, SNX13, ANG, RPL6, LETMD1, CHD3, PIH1D2, TRIM41,
ZC3H4, SERINC4, THG1L, NUP98, NFE2L1, CRYM, NACA, SPATA1, CEP290, COL4A2, LPIN3, MC1R, TSPAN12, KGD4, ANTXR2, SMARCA2, AATF, CXXC1, DHDDS, H3C1, MPZL1, HOXA11, MRPS18C, CRYZ, METTL18,
MPHOSPH9, STUB1, MBD6, NOSTRIN, INVS, ZFP90, HARBI1, COMMD9, NRXN3, B2M, FAN1, TM7SF2, SLIRP-OT1, PCF11, PPP2R5C, CDKN2D, FBXL19, WNT11, SELENOH, RBM47, SIX4, ETV5, UBB, SMAGP, MED10,
NECTIN2, BMP2K, SLC9B1, H2AC4, HDAC4, NAA30, RNASE4, KRT7, ZC2HC1A, ITGB1, MSLN, MASTL, CHMP2B, SP2, PATL1, COQ10B, IGFLR1, RAPGEF3, NDC1, CRYL1, BCL2L13, FRMD4B, ZNF775, ARPC3, ILF3,
ZFAND2B, EIF5A, LZIC, ELP5, TIA1, RBM48, AKT1S1, RPS14, ARHGAP5, OIP5, CEP89, C1orf174, ATP2C1, STING1, KDM4D, EIF4H, ERH, SCAMP2, PRICKLE4, IGFL4, CAGE1, BSCL2, RPS27, SUGCT, RAPGEF6,
NAF1, ARID1A, RPL10, MAP2K7, CACTIN, SLPI, NUP133, IFI35, ZNF395, ODF2L, TXNDC9, HNRNPH1, EMC7, ZNF675, CAND1, GON7, PSPH, RPS6KA1, CACYBP, PPFIA3, UPP1, WDR75, EEF1G, TSC22D1, NUDT9,
PPRC1, MRPL3, RRAS, TMEM161A, COPS5, TCP1, MGAT2, CISD1, CCDC32, MCTP2, TMEM216, URM1, TMA7, TCTA, C4BPB, INO80D, PTGES3, ZFC3H1, C16orf95, SAPCD2, CDC23, GNL3, MATR3, ENO3, SIRT4,
KRR1, LMAN1L, SPTLC3, CFLAR, RANGAP1, ABHD17B, C9orf85, SMAD7, RPS13, RAD51, LTB4R2, PRRG2, CPSF4, SCFD1, CCDC59, TOMM40L, ZSCAN26, PRPF31, WEE1, BRWD1, NUF2, KMT2B, HIPK1, NOL10, CTNND1,
OPA1, RTCA, IST1, PBX2, VAMP4, HEBP2, MRPL27, SLC35A3, NPAT, TPRN, NUP107, ZBED8, USP1, MED21, RABGAP1, PSMB9, PLBD1, BSN, TM9SF2, APP, WBP4, NUDT8, NABP2, STPG1, MTUS1,
ELMOD3, TOPORS, PAPOLA, UBE2Q1, HNRNPA1, UBE2D3, TRDMT1, N4BP2L2, ESF1, SNRNP27, RPS12, ANGEL1, HSP90B1, CDC42SE1, PIWIL1, LEO1, DPH2, S100A14, SLC25A44, RPA1, CASP7, DTWD1, LINC03040, ACP3, PIP5K1B,
MAST4, CMC2, COXFA4, DNMBP, SF3A3, TSN, FIZ1, C19orf48P, THOC5, SPA17, PIK3R2, ZFYVE19, DNAJC17, SLC25A17, LRRC1, OARD1, HAT1, PPIA, DDX3X, FBXO22, SIAH1, ADGRE2, PRPF4, RWDD1, MYEOV,
ATP13A4, SNRPD3, XPC, CEP120, RAD1, MMAB, GSTO2, DDX59, H2BC11, CTR9, TMBIM4, ADA, MCM7, EIF2B1, ELK4, RGS9, ARHGAP1, DENND4A, AMN1, COA1, TXNDC17, CTH, AGMAT, AIFM1, TEX14,
COX15, NCOR2, MRPL1, SLC22A11, MRPS16, OXSR1, ACTR2, DHFR, TAX1BP3, PHF14, HSPA9, ZNF639, THOC6, CDK6, SPATS2, CHMP3, HIKESHI, RDH10, C1QTNF6, CRACDL, BAZ2A, RFC1, PLEKHA6, CFAP20, GTPBP8,
DNAI1, RASA1, RDH13, HOXA13, SPRYD7, TFG, CD320, BUD31, CFAP58, MBD4, SF3B2, EME1, ARHGAP28, NAA38, GABPB1, ZC3H10, MTHFR, CSTPP1, HSP90AB1, METTL2B, OSER1, GLI1, SEPSECS, CNOT2, TMC4,
ACRBP, SAAL1, ANP32E, IL11RA, ABHD18, ZC3H13, PRR14, FH, KCNQ4, GPA33, DMXL2, NDUFAF6, SLC6A1, RAB30, ACY1, RABAC1, SIKE1, CLDN23, MAD2L1, THAP6, HNMT, PCDH1, DLGAP4, BAG6, ATF5,
GAPDH, ZNF83, CDH17, CEPT1, LSM5, ANO6, SRRM1, SPCS2, GEMIN2, POLDIP3, ZNF684, AIMP1, COMMD4, PRSS16, DCP2, IRF2BP2, NAGK, ZNF302, TRIM56, AP1G2, GALE, AGBL3, WDR7, RRBP1, MAP3K5,
FBXL13, G6PC3, CLCN3, VTI1A, NOL8, RBIS, VPS50, TRABD2A, CES2, FBXW7, PDCD6, RHOF, ST3GAL3, S100A16, CLTC, CAMK2D, PRH1, DMAC2, NOL11, SPRTN, OOEP, GCHFR, TANC1, HINT3, CFAP298,
BRWD3, IMP4, STX4, PRRG1, RGS5, NCBP2AS2, CFAP68, SPRYD4, SLC3A2, CENPT, CDK4, SDSL, SLC25A40, PRR5L, CLASP1, FAAP24, PLOD3, TRIB1, NDUFB3, MTFMT, GPN3, LIN9, RPL17-C18orf32, GPBP1, COPA,
MRPS10, IWS1, ZXDC, KLHDC10, BCL2L15, NUP214, ZNF28, WASHC5, BCKDHA, SUCLA2, LONP1, KBTBD2, RPS5, DHX30, AEN, CENPU, PRKCSH, CIC, CRKL, PSMA4, DLD, PAIP1, RAD23B, RPRD2, ZNF281,
UNC45A, SYVN1, BOLA1, CD164, GALT, FMN1, CAV1, SERPINH1, CMPK1, ATP5IF1, RNASEK-C17orf49, SRRM2, ABHD10, ELF1, SYNCRIP, H4C1, SRCIN1, TIGD4, HSPA1A, PYM1, IZUMO4, RBBP5, ASMTL, FAM161A, SNX5,
UBAP1, ZNF408, SERTAD2, PIGW, NGDN, SLC17A5, UTP3, SMG7, FMN2, BANF1, C2orf42, ERVK3-1, PARPBP, CUEDC1, KIF15, CD276, TBC1D8, PLEKHG2, ZNF580, LIN7C, MTHFD2L, MRE11, ARV1, SLC23A1, TATDN3,
ANKRD13D, CCT4, CCT8, AURKA, NOP10, UBAP2, APOM, YJU2, GPR19, ADM, COPS3, LMNTD2, NBEAL1, C11orf71, NR4A2, GRWD1, DYNC1I2, RFX3, DPM2, ATF7-NPFF, SSU72, NAPA, PTPRB, GDI2, ATOSA,
WDFY3, COX6A1, PHACTR4, CNPY2, RMI1, NDUFV2, FIBP, UNC13D, EIF1AD, MTPAP, PMEL, AIMP2, SH2B1, RB1CC1, PSMB8, HARS1, MIGA1, SPNS1, NOL12, BCAR3, SDHAF3, HSPA5, SYS1, CRTC2, CCDC97,
ZNF830, ATF3, NPAS1, GOLPH3, PSTK, PAIP2, DBR1, LRBA, OSTF1, METTL16, CEACAM7, CREBL2, TCERG1, FBXO4, SEM1, MYNN, HNF4A, TERF2IP, AVL9, RPL7L1, NSRP1, MVK, PLSCR4, F11R, WDSUB1,
ZNF442, NDUFV1, NDUFA5, DDX56, TMTC3, DNAAF8, TWNK, DNAJB12, SEH1L, TAFA2, NHLRC3, PTGES2, NSMCE1, ILRUN, TARBP2, MRPS18B, PRCC, CNN3, FNBP4, SUPT5H, MCEE, AASDHPPT, MTMR4, FADS1, RBM7,
CETN3, MAPK1IP1L, CALCOCO1, ZNF689, DLAT, COPZ1, ALDOA, KRT18, THAP5, IMPA1, ATP5MF, NABP1, EIF3E, ITGA3, PRC1, YBX3, PARP9, DMRT2, IL1R2, ANGPTL6, UBP1, SCOC, ATP5MF-PTCD1, SLC30A6, PPP1R13L,
SPOP, DOP1B, STIL, TCAIM, ZNF335, KCNK1, TMBIM6, ST7L, MAP3K13, PEF1, TDRD3, PNKD, CYCS, RITA1, ACAD9, CLPTM1, ZNF780A, ERGIC2, OAS3, SMYD4, UMPS, RASSF7, GPR176, DCAF17, MRPL39,
KIAA1143, TCAF1, PSMG2, SELENOI, TTLL13, WDR93, CDC14A, CACNB3, GCC2, PLXNB1, PTRH1, PSMB6, DCLRE1A, EMP1, NDUFA2, CSPP1, HDAC7, SLC27A5, CDC42EP4, DAZAP2, FAF1, FBXW11, TGOLN2, CCPG1, AP1G1,
RPL4, HELB, FLOT1, GTPBP1, FANCG, EIF3J, LRRC8A, CDK5, ABHD17A, AP3S2, ATP9B, RAB33B, SUPT4H1, NUDT5, TRMT61B, PNPLA8, ZNF384, SLC12A9, CSTF1, TBC1D4, HILPDA, STT3B, RNPEPL1, SENP7, ZNRD2,
SEC23A, RNF43, METAP2, HYCC1, G3BP2, PGD, GABPB2, NRDC, NCKAP5L, GNL2, MAGOHB, RSRC1, PRPF40B, SLC67A1, ENO2, KRT8, CLDN16, SFN, BAZ1B, DHCR7, NME2, PDCD6IP, GGPS1, LUZP1, PTPRG,
NOP2, CWC25, POLR2K, WARS2, METAP1, RIDA, SCLT1, LBR, ESPL1, GLYCTK, SHC4, H2AC11, EXTL2, TGFBR2, TAPBPL, ACAD8, SLC26A5, STX8, RAB10, PTPRO, HYOU1, YWHAZ, LEMD2, C9orf43, WNT8A,
COMMD1, GULP1, USP37, CCDC51, ATL1, NBAS, CYP51A1, SIGMAR1, BOD1L1, STIM1, FBXL12, ISY1, HMBOX1, PKM, KLHL7, CSE1L, ZMAT5, SH3BGRL2, RAD9B, BRIX1, OTUD7A, DNAJB9, REG4, LIAT1, OVOL2,
SRSF7, IK, EIF4E, CRYBG2, MEPCE, DDX5, NOL4L, PARN, ALG14, CASC3, GSDME, VCPIP1, CCDC77, ZNF487, SARM1, PLK4, FAM168A, ELP2, HMGCL, CYB5D1, ARPC1A, KTN1, TIMM10, SPRY4, PRKCH,
TMBIM1, DDIT3, MORF4L1, NUCB2, AP4M1, NR2F1, RNF25, MCM4, MYH9, RNF13, ANKS3, ZNF460, TMTC2, RBPJ, TIMM44, KICS2, ATR, ITGA7, NPC2, RPL17, AP4E1, DCUN1D4, WDR89, ARL2, BRD8,
RIOK2, IFT56, SLC35B4, PMVK, EVA1C, MYO19, LYSMD3, TLL2, TEX2, SOD2, FANCD2, SRSF11, UTRN, ZZZ3, SEC11A, TMEM106C, PPAN, MEN1, CHCHD3, CTNNA1, PPP2R3C, CATSPERG, GNG5, DRC4, EPS8,
NMNAT1, RTTN, C1orf116, TNFRSF10B, SPG21, BST2, MGST2, ESRRA, COQ10A, SNAPC5, REXO4, GOLM2, VPS33A, SON, NBPF1, DKK1, ZNFX1, CIAO2B, CTSB, EPG5, QSER1, SNRPC, C15orf62, TYW5, TMED7,
COQ8A, ZNF789, PIK3C2B, FIRRM, CCNK, CCDC90B, RAB27A, CCNG1, KLHDC9, IPO7, KDM4A, PYGB, DTL, WDR62, CRAT, RBM28, FES, ZNF575, DDR1, TRIM46, DNAJC19, CELSR3, EMC6, NDUFA7, KCTD9,
BCL6, GINS3, GOLIM4, RPL31, VPS33B, ETV6, COX6B1, HOXA6, TSTD3P, MRPL46, CENPP, TTC5, MRPL42, ENSA, SLC30A7, EAPP, TPRKB, SLC52A3, ERG28, MRPL33, GSTA4, PPHLN1, FBXL9P, TMEM97, AGR2,
TTC32, UQCR10, PRPF38B, STPG4, HSPA1B, ERP29, ERCC1, ZNF524, SLC39A8, FAM185A, CLHC1, FBXO16, MDH1B, PKP2, C1orf21, TMEM39A, LSG1, OSCAR, KDM1A, SLC18B1, SH3D19, CSDE1, DCTPP1, POLR3G, DEDD,
RNF145, GSPT1, WTAP, FAM227B, EIF1B, PMM1, RAB5IF, COG5, AK8, FOXP4, MTPN, NOS3, PNPO, KLHL28, IARS1, RAP2B, DET1, AMN, CAPS2, MGRN1, GALK2, NQO1, RCHY1, HOOK1, ASDURF,
SLC9B2, CSTF3, CHEK1, ACER3, SNAPC3, SCAF11, NOL6, RNF139, ICE1, PFDN2, MAP2K5, RRAGA, PRKCI, CAPZA1, MINDY3, DUSP6, HIBCH, TMEM258, EPC1, IPMK, TM2D2, PPP1R10, SINHCAF, HACD2, STXBP1,
MDH1, SLC37A1, POLR2A, PISD, USP5, OAZ3, EFCAB7, MED22, MTRFR, POU2F1, NIBAN2, UBR4, MRPL43, GGA1, MTIF3, PSMA1, STARD5, ARMH4, SRSF5, TM4SF4, STAT6, FEM1B, RUBCN, WDPCP, FCHO2,
YARS2, PMAIP1, PPP1R11, SLC25A23, UPF2, TLE4, XKR9, AK9, VSNL1, LDLR, SDAD1, KDM5A, TXNL4B, PPID, NDUFS2, SLC71A1, HARS2, RNF113A, IFT172, TSLIG3A, ADGRD2, KIAA0753, SMAP2, HDGF, TM9SF4,
MRPL55, PGCKA1, FBXO27, NUP42, NUP88, RPL7, WDR55, MON1A, ATP5F1B, MTHFS, ARHGEF2, SELENOK, PIWIL4, TNFRSF14, MRPL9, RPL23A, FAHD1, MTCP1, CDC26, PGAP2, EXOC1, RPAIN, PPOX, RFT1, C1GALT1,
TPP2, KDM3A, PRORP, PTPN4, LACTB2, KRTCAP2, TOMM7, TOGARAM1, CMSS1, COMMD6, UBE4B, MAN2C1, CALM3, TOP3A, CISD3, AKR1A1, KRT15, HEXIM2, TTC13, USP53, GNL1, RAB5B, MLLT10, MEF2A, RNPEP,
MSL1, ERP44, PSMD9, GEMIN6, NDUFA6, AP2B1, ATP11B, MCRS1, CASKIN2, ZNF700, RPL37, RSF1, CSNK1G3, RTF1, TMX2, RPS28, RB1, ANAPC10, ETFRF1, KNL1, LTA4H, KANK1, KHDC4, COX14, SLC35A1,
ACBD5, HACD1, AHSA1, SAE1, NCBP2, RBBP8, AP3S1, DNAJC14, GTSE1, GNPDA2, CIDEB, STK36, LSM8, GSTCD, NCKAP1L, NFYC, GRPEL2, IPO4, MRPL18, TSEN54, MED18, LRRC46, CDK13, SPTY2D1, ARMC10,
ZCRB1, CDKN2C, THEM4, GIT2, SLC38A6, PLA2G4C, DHX38, SECISBP2L, EIF4ENIF1, NLE1, PTBP2, CIRSR, SDE2, TDRD1, ZNF2, TRIM59, TTC3, TAF13, ANXA2R, RSPH1, CALM1, NUCLEOLIN, KBTBD3, DNAJC24, PPFIBP1,
GSTK1, DECR1, ZNF839, RTKN, AAMP, EIF4EBP3, FYTTD1, ZNF503, PIGL, PRDM10, PATL2, MPZL3, PDE4A, ARL2-SNX15, HSD17B11, NDUFB5, COX7A2, TUFT1, SPAG9, EIF2B3, SETD3, VRK3, MMADHC, MON2, COQ8B,
MPDU1, SYNGAP1, ZBTB20, NAA60, RPS19, NSL1, SYS1-DBNDD2, RNF6, OSBPL3, TUBA4A, APH1A, MIGA2, H2AC21, LIAS, PRR15L, DNAL1, EIF4G2, ZBTB37, MGAT1, STEEP1, ISCA2, E2F3, SCN3B, MRPL47, TOR1AIP1,
NADSYN1, USP38, KIFAP3, GRK6, CMC4, VPS29, POLR2H, TRIP11, NGEF, CHCHD2, LRCH4, THRAP3, CBX3, MRPS17, ESPN, TRIP12, ZNF710, FAM133B, UTP4, SIRT6, AP3B1, SCYL2, TSG101, PNRC2, NDRG1,
PIGO, RGS2, SF3B4, SH3BP1, AGL, TRAPPC13, MAD1L1, CNOT9, EXOSC2, PITPNM1, RPL37A, UQCC6, NUP54, MLEC, ATM, MPLKIP, WDR12, NDUFC1, AKAP9, ZNHIT1, RPL5, PITHD1, MAIP1, SORD, ZCWPW2,
GALNT5, VPS13B, CDCA3, SUPT7L, ZNF248, CATSPERD, NT5DC1, ACTB, FASTKD4, SEC24C, HCFC1R1, CCNI, PBRM1, SH3BP5L, MARK3, ATP5ME, NHLRC2, ITFG2, FEZ2, ABCB9, TTI2, CCDC18, SLC39A6, SEMA4D, FASTKD1,
COX8A, ESR2, USP15, PFKFB2, C18orf21, MTERF2, TMEM138, PLXDC1, FASTKD2, TLCD1, EDC3, PFKFB4, CCNB1, ZNF410, VIPAS39, TMEM116, C12orf76, POR, XRCC5, CPLANE2, ZNF143, HAL, LAS1L, R3HDM2, PLXNA2,
RACK1, ZNF581, TMEM184A, PPP2R1A, SRRT, NIPAL3, MBLAC2, VMA22, YME1L1, MRPL40, USP32, IFT122, SWT1, DNAJC7, NOC2L, SSBP1, SHBG, LAPTM4A, TENT2, DNAI7, BLOC1S1, TMEM167A, FRS3, ATG5, MED23,
PRKAG1, SLC12A6, FAM220A, GPATCH3, NIT1, SAP30L, BCLAF1, TNPO3, SETD7, NKIRAS1, RNF41, ADAM10, BCCIP, ACHE, AASDH, SLC39A9, HOMER1, KLHL27, RBM34, CISD2, GDE1, EXOC8, METTL25, ADO, NPTN,
GNAI3, PIM1, FDXACB1, PRSS22, PROSER1, PIF1, DUSP4, SET, STT3A, ERLN, IGHMBP2, POLG2, POC5, ENPP3, VDAC3, SNUPN, FLRT3, SS18, UTP25, UGP2, SMCR8, RAB3IP, NEMF, NOP56, ATG12,
PUS7L, RPP30, SMYD5, COPE, PCDHGA11, TRMT1L, PIGBOS1, PTEN, GGCT, TBCCD1, NECAB3, SLC35B3, TIMM22, MAP4K5, SDHD, POLA2, KLC4, TRIAP1, SPRED1, AHCYL2, MED19, PTPRE, ITPRIPL2, DCBLD2, NFKBIZ,
NGRN, LARS1, SLU7, HIRA, SP4, ALKBH7, UROS, NAGLU, ACACA, SSBP2, IFT46, LAMP1, NKAPD1, RPS24, B4GALNT1, CLCN6, TXNRD1, CHD1, ELOVL1, MYSM1, WDR83, TLN2, EDRF1, GANC, TMEM87A,
PHLPP1, RALB, ACTR3, NDUFS7, WASHC3, ATG14, POLD4, ALCAM, ARID4B, CCNB2, KANK2, ZNF142, SASS6, COP1, NUP155

Transcription factor: ZNF266 (zinc finger protein 266)
